# abnormal urine phosphate level

Organism: Rattus norvegicus
Source: Rat Genome Database, Mammalian Phenotype annotations

any change in the amount of phosphate in the urine

Genes whose perturbation gives this phenotype (1):
- Ctns (cystinosin, lysosomal cystine transporter): PMID:35695380

Identifier: MP:0002900
Parent terms: is a abnormal urine homeostasis
